Organism: Homo sapiens
Source: Gene Ontology annotations
Aspect: cellular component
Evidence codes: IBA biological aspect of ancestor; IEA electronic annotation; ISS sequence or structural similarity

Genes annotated directly (8):
- HSP90AB1 (heat shock protein 90 alpha family class B member 1): located in, ISS (part of hippocampal neuron; existence overlaps neuron projection development; existence overlaps establishment of cell polarity); IEA
- CDKL5 (cyclin dependent kinase like 5): located in, ISS
- PTCH1 (patched 1): located in, IEA
- COBL (cordon-bleu WH2 repeat protein): is active in, IBA | located in, ISS; IEA
- MAPK8IP1 (mitogen-activated protein kinase 8 interacting protein 1): located in, IEA
- MAP2 (microtubule associated protein 2): located in, ISS (part of hippocampal pyramidal neuron; part of apical dendrite)
- TAOK2 (TAO kinase 2): located in, IEA; ISS (part of cerebral cortex neuron; existence overlaps dendrite extension) PMID:22683681
- HSP90AA1 (heat shock protein 90 alpha family class A member 1): located in, ISS (part of hippocampal neuron; existence overlaps neuron projection development; existence overlaps establishment of cell polarity); IEA

GO term: dendritic growth cone
The migrating motile tip of a growing nerve cell dendrite.
Identifier: GO:0044294
Synonyms: dendrite growth cone
Parent terms: is a growth cone; is a dendrite terminus
